Organism: Macaca mulatta
Source: Gene Ontology annotations
Aspect: biological process
Evidence codes: IEA electronic annotation

Genes annotated directly: involved in, IEA (4):
ADCY1, VPS54, NR3C1, TREM2

Further genes annotated to more specific terms (15):
AGER, APP, AZU1, C5AR1, CLU, CX3CR1, GRN, IFNG, IFNGR1, IL33, JAK2, PSEN1, TNF, TNFRSF1A, TYROBP

GO term: neuroinflammatory response
The immediate defensive reaction by neural vertebrate tissue to infection or injury caused by chemical or physical agents.
Identifier: GO:0150076
Synonyms: nerve tissue inflammatory response; nervous tissue inflammatory response; neural tissue inflammatory response
Parent terms: is a inflammatory response
Child terms with annotated genes: glial cell activation (16)
